# Piriform area, molecular layer

Organism: Mus musculus
Source: Enrichr library Allen Brain Atlas
Set type: genes expressed above or below the brain average in a brain structure
Resource: http://www.brain-map.org/

Up-regulated or higher (301):
Mxd4, Lrfn4, Lrrn4cl, Tcerg1, Slc68a1, Cpa5, ZNF595, Slc9a9, Acvr2b, Cntn5, Nup43, Nectin3, Fgd2, Pde3b, Nudt1, Rasal3, Cimap1d, Tssk2, Smc1b, Ints7, Zfp524, Lonrf3, Tmem120b, CALML5, Itgav,
Hip1, Gadd45g, Negr1, Extl3, Sox6, Tafa2, Ptprg, Otud6a, Pnmt, Snx18, Myo9b, Glis1, Adora2b, Tyw2, Taf1a, Map4k1, Fsd2, Crtc2, Alkbh8, ZNF446, Cmpk1, Matn3, Xkr7, Lhfpl1, Klk12,
Mnx1, Nmt2, Cytip, Blm, Ptn, Sox18, Entpd1, Zbtb2, Mcm2, Pcif1, Abcg8, Ccdc86, Ndst4, Tmem247, INS, Hsd17b14, Cntn3, Filip1, Zc3h12a, Slc22a1, Usp21, Rrad, Hmbs, Cd19, Fbf1,
Ift56, Phf21b, Pibf1, Brpf3, Egfl8, Ern2, Ccne1, Vangl2, Hipk4, TCTE3, Tlx2, Hic1, Nr0b1, Apob, Gnat3, Lsm14b, Prr15l, OR2T8, MORC2, Eps8l1, Susd3, Epha10, Zbtb34, Kng1, Acer1,
Cry2, Zfp346, Nfatc4, Runx3, Fbxo34, Pik3ap1, Cyp1a1, Zfp697, Sh3kbp1, Zbtb10, Dda1, ZNF623, Prss16, Gask1a, Gipc1, Ppm1g, Ift52, Myh3, Egr4, Scube1, C19ORF67, Krt20, ZNF777, Speg, Msc,
C4ORF26, LOC102723545, Dab1, Fam3c, Poc1a, Mep1a, Dab2ip, Tyrobp, Abhd16a, Btla, Cebpa, Rnpepl1, Pde4b, Dkk2, Zfp366, Dkkl1, Fjx1, Plxnd1, Pdgfa, C11ORF97, Zfp410, Cxcl16, Pcgf5, Hspa1l, Bmp4,
Tnnt3, Otoa, Cdhr1, Rab9, Anapc13, Astl, Ercc4, Nudt14, Rgs14, Cables1, Pnlip, Mical1, Muc20, Slc10a7, Samd4b, Slc39a11, Tox3, Igf2bp2, Pex5, Psmc3, Lgals12, Mgat2, Calcrl, Synpo2l, Endou,
Xpc, Nlrp4e, Dock3, Ptx3, Pid1, Nanos2, Lars2, Espnl, Tctn2, C5ORF52, Cdc42se2, Rab43, Tecpr2, Commd10, Bmp1, Prpf39, Irag2, Fras1, Hand1, Slc9a4, Fbxo45, Hint2, Tiam1, Slc17a4, Abcb11,
Slpi, Dnajc16, Zfand5, Mrpl27, Slc35a4, Ffar2, Rsrc1, Arid1b, Frzb, Plk4, Aipl1, P2rx1, Erp27, Rufy4, Fam124a, E2f2, Plbd1, Map3k10, Npbwr1, Nvl, Rprm, Dusp4, Ccdc39, Tfec, Irgc,
Pold4, Mybph, Mast3, Atoh8, Xirp2, Otud7b, Itga2b, P4ha3, Sbsn, Zmynd15, Zbtb48, Stmn2, Galk2, Scgb3a2, Nab1, Adamts8, C12ORF66, Dyrk1a, Septin5, Dcbld2, Usp16, Polr2k, Hs3st1, Rnf138, Epha3,
Txndc15, Glod5, UGT2B10, Efl1, Tmod4, Klk5, Dlgap3, Rars2, Irx6, Fbxo8, Kcnh5, Tmem35a, Lime1, Nav1, Grpr, Pdzrn3, Fgl1, Nt5c2, Pcsk9, St14, Fam163b, Slc35f2, Pcdhb4, Ppfibp1, Pkdrej,
Zhx1, Lat2, Twist2, Disc1, Stx11, Lamc2, Pcdhb14, Bcl7c, Chrnd, Trps1, Casp3, Cpb2, Fyb2, Nrtn, Spem1, Prkcq, Rnf130, Xrcc6, Npepl1, Mtx2, Kcnk2, SLC22A24, Cetn2, Saa1, Lins1,
Qtrt1

Down-regulated or lower (300):
Slc15a4, Amigo2, Acadl, Pmp22, Hspd1, Plp1, Vwce, Minar1, Rit2, Higd1a, Acly, Ece2, Itgb1bp1, Qki, Ebf3, Bend6, Mael, P2rx6, Kcnh8, Rasgrp3, Prpsap2, Spopl, Cd151, Fads6, Ca2,
Tnrc6a, Rnf13, Abat, Tpo, Tpcn2, Ezr, Gramd2b, Sfxn5, Atp1b3, Arhgef10l, Slc35f4, Usp54, Atic, Hjurp, S100a16, Serpinf1, Rbl2, Wscd1, Ltbp3, Kif13a, Cyp27a1, Kctd8, Iqsec1, Serpind1, Sord,
Fbxl13, Anxa5, Glra2, Ddx31, Nsun3, Or51s1, Chat, Opalin, ZNF566, Calb2, Stard9, Tsc22d3, Nmral1, Adam30, Phactr4, Sema4g, Elovl5, Scarb2, Edil3, C21ORF62, Ahcyl2, Hvcn1, Ankrd55, Cr1l, ZNF726,
Plxnb3, Prr5l, Scnm1, Hormad1, Mog, Or2ag1, Cryab, Gsn, Kcnj13, Cmtm5, Aig1, Grb10, Foxj1, Emb, C1ql2, B3galt5, Osbpl7, Ntn4, Atp7b, Cpxm1, Efemp2, Ahnak, Dnajc3, Btf3l4, Rttn,
Gpr139, Nrp1, Dip2a, Mcam, Saxo6, Tektl1, Cmtm8, Plekhh1, Tmem126b, Spast, ZNF559-ZNF177, Gatm, Arhgap12, Nkain3, Aatk, Avp, Taok2, Akap12, Cdc37l1, Pals2, Pld5, Gbx2, Rimklb, Il1r1, Cacna1g,
Capns1, Ube2j1, Mobp, Itga8, Amy2b, Slc25a15, Agtrap, Rcan2, Wnt2b, Slc25a34, S100b, Tmem190, Adgrv1, Prdx1, Or51e1, Rab20, Fgfr1, Slc10a4, Mc3r, P4hb, Srebf1, Aldh5a1, Adipor2, Hes7, Jam3,
Adgre5, Jund, Steap2, Eef2, Aldh1l1, Ttyh2, Igsf5, C16ORF13, Cd46, Fam149a, Micall2, Msto1, Tead1, Samd3, Nsmaf, Hcn4, Plg, Ret, Bcam, Tspan12, Ttc4, Usp40, St18, Il6st, Odf4,
Slc7a5, Znrf4, Tmem239, Anln, Sparc, Pnkd, Fnta, Zfp689, Syt8, Slc16a1, Atp13a4, Csf1, Ugt8a, Sacm1l, Tspan2, Arhgef10, Smarcd2, Crygn, Krtdap, Lpar1, Acss2, Ctnna3, Cd63, Daam2, Ankrd24,
Csrp1, Mrps15, Nbas, Tubb1, Selenop, Cbln4, Rps15a, Glrx5, Slc6a11, Rps17, Prkra, LOC101928991, Capn2, Or52b4, Ccdc61, Rab9b, Dpysl3, Vwf, Aspa, Nova1, Llgl1, Rarres2, Txnrd1, Gip, Rpl19,
Get1, Caprin2, Rassf8, Crebl2, Lrig1, Nrbp1, Mag, Il17rb, Gys2, Ak4, Lsamp, Tmem41a, Ndrg1, Cp, Dtx1, Wsb1, Rassf4, Gria4, Arhgef40, Rps11, Dscam, Plcb4, Hopx, Hs6st2, Cd82,
Ephb1, Agbl1, Nkain4, Dlec1, Pacs2, Rerg, Cxcl5, Lingo4, Cat, Sntb1, Spo11, Ptgds, Ctrc, Kcnj10, Scg3, Osbpl9, Mbp, Map4k2, Kctd5, Cfh, Slc4a9, Alg2, FAM127A, Zpbp, Gjb6,
Pyroxd2, Ache, Itgb1, Podxl2, Bcap31, Pappa2, Spag4, Vat1l, Pcolce, Ndufs8, Nenf, Glp1r, Phldb2, Ctif, Maged2, Slc11a2, Tmbim1, Paqr8, Taf9b, Itih3, Pank2, Mtm1, Plod1, Khdrbs2, Suv39h2
